5'-adenylyl sulfate transmembrane transport
Canis lupus familiaris, Gene Ontology annotations

The process in which 5'-adenylyl sulfate is transported across a membrane.

Identifier: GO:1902558
Synonyms: adenosine 5'-phosphosulfate transmembrane transport
Parent terms: is a purine ribonucleotide transport; is a adenine nucleotide transport; is a sulfur compound transport; is a purine-containing compound transmembrane transport; is a nucleotide transmembrane transport
Aspect: biological process
Evidence codes: IEA electronic annotation

Genes annotated directly (1):
- SLC35B2 (solute carrier family 35 member B2): involved in, IEA
